InterPro Predicted Protein Domain Annotations
Organism: Homo sapiens
Source: Harmonizome
Protein domains predicted for gene products based on sequence similarity to known domain signatures

CRPPA (2-C-methyl-D-erythritol 4-phosphate cytidylyltransferase)
THAP7 (THAP domain-containing protein 7)
MOXD1 (DBH-like monooxygenase protein 1)
ACLY, SUCLA2, SUCLG2 (ATP-grasp fold, succinyl-CoA synthetase-type)
IFRD1, IFRD2 (Interferon-related developmental regulator, N-terminal)
RABEP1, RABEP2 (Rabaptin coiled-coil domain)
VPS35 (Vacuolar protein sorting-associated protein 35, Vps35)
QARS (Glutaminyl-tRNA synthetase, class Ib, non-specific RNA-binding domain 2)
EEF2, EFL1, EFTUD2, GFM1, GFM2, GUF1 (Elongation factor G, III-V domain)
GRM5 (GPCR, family 3, metabotropic glutamate receptor 5)
ACACA, ACACB, MCCC1, PC, PCCA (Biotin carboxylation domain)
QPRT (Nicotinate-nucleotide pyrophosphorylase/Putative pyrophosphorylase ModD)
ITPRID2 (Sperm-specific antigen 2)
E2F5 (Transcription factor E2F5)
BMP15 (Bone morphogenetic protein 15)
BBS7 (Bardet-Biedl syndrome 7 protein)
FATE1, MFF (FATE/Miff/Tango-11)
MTR (Cobalamin (vitamin B12)-binding module, cap domain)
PHACTR1 (Phosphatase and actin regulator 1)
TSR3 (Domain of unknown function DUF367)
CYB5R1, CYB5R2, CYB5R3, CYB5R4, CYB5R5 (NADH:cytochrome b5 reductase (CBR))
WAPL (Wings apart-like protein)
ERGIC1, ERGIC2, ERGIC3 (Endoplasmic reticulum vesicle transporter, C-terminal)
GRIN1 (Calmodulin-binding domain C0, NMDA receptor, NR1 subunit)
S1PR1, S1PR2, S1PR3, S1PR4, S1PR5 (Sphingosine 1-phosphate receptor)
TFIP11 (Tuftelin interacting protein, N-terminal domain)
COG5 (Conserved oligomeric Golgi complex subunit 5)
SOX6 (Transcription factor SOX-6)
EPRS1, QARS (Ribosomal protein L25/Gln-tRNA synthetase, anti-codon-binding domain)
FDXACB1 (Domain of unknown function DUF2431)
